# ZNF92 (zinc finger protein 92)

Organism: Homo sapiens
Source: ChEA3 tissue library, all tissues
Content: genes co-expressed with the factor in samples of this tissue

Co-expressed genes (300):
CFAP210, RP11-578F21.1, SH3BGRL, PAIP2, GOLGA2P8, NDUFAF4P1, ZNF91, ZNF280C, NUP54, TRDMT1, AC008268.2, YTHDF2, KLHL9, TRIAP1, PNRC2, EEF1E1, ZNF451, ZNF770, TUBE1, SRP9, RIF1, TET1, AC090774.2, SFTA3, FOXG1,
ZNF281, EIF3F, TERF1, SUMO1, ZNF121, ZNF207, ZFP1, RFX3, TFAM, FNBP1L, SMARCAD1, HDAC2, HNRNPDL, ZNF644, SRSF10, COMMD2, MTERF1, CXADR, LDHB, ZNF195, RO60, CREB1, MSH2, NAA15, CNOT7,
ZNF260, EXOC5, RNF138, ZNF567, ZNF826P, HNRNPC, HSPE1-MOB4, PTBP2, NAE1, HAUS6, ZNF43, RP11-57A24.2, CSE1L, SLC25A36, N4BP2, YWHAQ, BOLA2P3, SUMO2, ZNF253, GPR19, CPSF3, RBBP4, MTRNR2L12, HELLS, ZNF530,
UBE2D3, MATR3, HMGCS1, HSDL1, CTDSPL2, DDX50, STAG3L4, ACAT2, RPAP3, SRSF3, ZNF292, NUDT21, L1TD1, ICE2, FUBP1, SKIL, THNSL1, ZNF138, H2AZ1, DNAJA1, MAD2L1, MRPL42, DHX15, IDH1, CKAP2,
OBI1, CCNB1IP1, YAE1, ZNF93, ZNF107, SETP14, BTF3L4, AASDHPPT, PSMA3, DDX5, TMEM167A, CHD7, BCAT1, ANKRD7, SMC2, NANOG, KIF20B, PSMC6, TTC21B, LYPLA1, BARD1, CBX5, MSMO1, ZNF143, USP44,
ZNF675, POLR3G, AK4, ZNF460, RP11-849F2.7, ZNF714, RANBP6, VBP1, ZC3H6, HNRNPH2, ZNF606, SEC63P2, CCNG1, TRH, TMSB15A, DCP2, FKBP3, IMPACT, CCNT2, USP38, CCDC138, RAN, RANP4, C18orf54, ENAH,
ZNF84, SSB, FDFT1, CENPH, ZNF85, CKS2, WASF1, APELA, SINHCAF, RCN2, PPAT, ZNF789, ZNF776, PRPF40A, RRAGB, NUDT12, MLLT11, XRCC5, SLC39A10, MCM10, DPY19L3, G2E3, ZNF569, LIN28B, KLK14,
CIAPIN1, SNRPE, COA1, AASS, MOB4, HMGB1, AL365202.1, C4orf46, SRSF7, RAD54B, SLC16A1, CETN4P, HACD3, SMC3, STMN1, DUSP6, ZNF614, ZCCHC10, ZNF649, PSAT1, PSMA4, DBR1, SETD9, MRFAP1L1, ZNF670,
ZNF551, ACTL6A, LIAS, ZNF286A, ZNF738, STXBP4, TIA1, POU3F4, UBE2N, G3BP1, PMAIP1, SARNP, AZIN1, HSF2, ATF7IP, RP11-15H20.8, CENPVL1, RP11-141O19.1, TUBAP4, FBXO5, IDI1, RP11-1070B7.3, USP1, ZPBP2, DIMT1,
BRCA2, ZNF134, RP11-160A9.3, ZNF146, PSMD14, MAPK6, NPIPB1P, MARCHF7, ILF2, TP53RK, ELOVL6, EIF4E, CCT8, MORF4L1, HNRNPA1, HNRNPA1P76, SLC7A3, ZNF501, GSTA4, DZIP3, RBMX, TCEA1, UBE2E3, TUT4, CTD-2561J22.2,
DENR, KIAA0408, CNN3, CRIPTO, CD24, PTGES3, EIF1B, SUGT1, ANKRD18CP, CENPU, PAPOLG, PLK4, THAP6, RMP64, GTF2E1, NUDT15, CCT6A, ZNF721, SUB1, KIAA1586, CRIPTO3, ENY2, CACUL1, C3orf38, HSPA13,
KNTC1, BUB1B, SOX4, ZNF730, RP11-320P11.1, TXLNG, WDR43, PRPF38A, THAP10, ATAD1, KDM5B, INTS2, RMI1, BEX4, CDC7, NUFIP1, CDO1, ZNF486, ADD2, C19orf84, DNAJC5G, NR6A1, ZNF732, SMARCA5, TPGS2
